Organism: Homo sapiens
Source: miEAA, NPInter mature

microRNAs (1):
- hsa-miR-186-3p

microRNA set: NOL8
